Transcription factor: ETV6 (ETS variant transcription factor 6)
Species: Homo sapiens
Database: TransmiR v3, ChIP-seq

Level 1: binding at a predicted promoter (307):
hsa-let-7a-2 hsa-mir-100 hsa-mir-10392 hsa-mir-10393 hsa-mir-10394 hsa-mir-10395 hsa-mir-10396a hsa-mir-10396b hsa-mir-10397 hsa-mir-10399 hsa-mir-10400 hsa-mir-10401 hsa-mir-10522 hsa-mir-10523 hsa-mir-10525 hsa-mir-10526 hsa-mir-11401 hsa-mir-1179 hsa-mir-1184-1 hsa-mir-1184-2 hsa-mir-1184-3 hsa-mir-1205 hsa-mir-1206 hsa-mir-1207 hsa-mir-12114
hsa-mir-12115 hsa-mir-12119 hsa-mir-12120 hsa-mir-12121 hsa-mir-12122 hsa-mir-12124 hsa-mir-12127 hsa-mir-12128 hsa-mir-12129 hsa-mir-12130 hsa-mir-12132 hsa-mir-12133 hsa-mir-12135 hsa-mir-12136 hsa-mir-1225 hsa-mir-1231 hsa-mir-1234 hsa-mir-125b-1 hsa-mir-126 hsa-mir-1260b hsa-mir-1273h hsa-mir-1282 hsa-mir-1285-2 hsa-mir-1286 hsa-mir-1288
hsa-mir-129-2 hsa-mir-1302-10 hsa-mir-1302-2 hsa-mir-1302-3 hsa-mir-1302-9 hsa-mir-132 hsa-mir-137 hsa-mir-1469 hsa-mir-146b hsa-mir-1470 hsa-mir-153-1 hsa-mir-1538 hsa-mir-155 hsa-mir-181a-1 hsa-mir-181b-1 hsa-mir-181c hsa-mir-181d hsa-mir-1843 hsa-mir-190a hsa-mir-1910 hsa-mir-1913 hsa-mir-1915 hsa-mir-193b hsa-mir-196b hsa-mir-197
hsa-mir-1972-1 hsa-mir-1972-2 hsa-mir-1976 hsa-mir-200a hsa-mir-200b hsa-mir-210 hsa-mir-212 hsa-mir-218-1 hsa-mir-219a-1 hsa-mir-2355 hsa-mir-23a hsa-mir-24-2 hsa-mir-2467 hsa-mir-2682 hsa-mir-27a hsa-mir-3124 hsa-mir-3126 hsa-mir-3132 hsa-mir-3143 hsa-mir-3166 hsa-mir-3170 hsa-mir-3178 hsa-mir-3180-1 hsa-mir-3180-2 hsa-mir-3180-3
hsa-mir-3180-4 hsa-mir-3180-5 hsa-mir-3185 hsa-mir-3188 hsa-mir-3190 hsa-mir-3199-1 hsa-mir-320e hsa-mir-325 hsa-mir-34a hsa-mir-3622a hsa-mir-3648-1 hsa-mir-3648-2 hsa-mir-3649 hsa-mir-3650 hsa-mir-3659 hsa-mir-365a hsa-mir-3660 hsa-mir-3661 hsa-mir-3665 hsa-mir-3675 hsa-mir-3678 hsa-mir-3679 hsa-mir-3686 hsa-mir-3714 hsa-mir-378i
hsa-mir-384 hsa-mir-3908 hsa-mir-3913-1 hsa-mir-3913-2 hsa-mir-3915 hsa-mir-3919 hsa-mir-3921 hsa-mir-3926-2 hsa-mir-3927 hsa-mir-3928 hsa-mir-3975 hsa-mir-4265 hsa-mir-4275 hsa-mir-4280 hsa-mir-4282 hsa-mir-4284 hsa-mir-429 hsa-mir-4297 hsa-mir-4304 hsa-mir-4308 hsa-mir-4309 hsa-mir-4316 hsa-mir-4322 hsa-mir-4418 hsa-mir-4420
hsa-mir-4425 hsa-mir-4439 hsa-mir-4440 hsa-mir-4441 hsa-mir-4442 hsa-mir-4452 hsa-mir-4465 hsa-mir-4466 hsa-mir-4471 hsa-mir-4476 hsa-mir-4486 hsa-mir-4488 hsa-mir-4492 hsa-mir-4496 hsa-mir-4505 hsa-mir-4507 hsa-mir-4508 hsa-mir-4513 hsa-mir-4514 hsa-mir-4520-2 hsa-mir-4526 hsa-mir-4530 hsa-mir-4536-1 hsa-mir-4536-2 hsa-mir-4537
hsa-mir-4538 hsa-mir-4539 hsa-mir-4540 hsa-mir-455 hsa-mir-4632 hsa-mir-4638 hsa-mir-4640 hsa-mir-4645 hsa-mir-4649 hsa-mir-4659b hsa-mir-4660 hsa-mir-4665 hsa-mir-4669 hsa-mir-4673 hsa-mir-4674 hsa-mir-4677 hsa-mir-4678 hsa-mir-4683 hsa-mir-4710 hsa-mir-4712 hsa-mir-4716 hsa-mir-4734 hsa-mir-4736 hsa-mir-4737 hsa-mir-4740
hsa-mir-4743 hsa-mir-4746 hsa-mir-4750 hsa-mir-4754 hsa-mir-4757 hsa-mir-4758 hsa-mir-4767 hsa-mir-4772 hsa-mir-4785 hsa-mir-4787 hsa-mir-4794 hsa-mir-4796 hsa-mir-4800 hsa-mir-486-1 hsa-mir-5002 hsa-mir-5004 hsa-mir-504 hsa-mir-5087 hsa-mir-5093 hsa-mir-5188 hsa-mir-5190 hsa-mir-5191 hsa-mir-548ak hsa-mir-548av hsa-mir-548f-2
hsa-mir-548f-3 hsa-mir-548f-5 hsa-mir-548h-2 hsa-mir-548v hsa-mir-548z hsa-mir-551a hsa-mir-5584 hsa-mir-563 hsa-mir-564 hsa-mir-568 hsa-mir-5684 hsa-mir-5692c-2 hsa-mir-5693 hsa-mir-5696 hsa-mir-5698 hsa-mir-5703 hsa-mir-5787 hsa-mir-582 hsa-mir-592 hsa-mir-604 hsa-mir-6073 hsa-mir-6077 hsa-mir-6083 hsa-mir-6089-1 hsa-mir-6090
hsa-mir-6129 hsa-mir-613 hsa-mir-6131 hsa-mir-617 hsa-mir-618 hsa-mir-629 hsa-mir-639 hsa-mir-651 hsa-mir-6511a-2 hsa-mir-6529 hsa-mir-661 hsa-mir-670 hsa-mir-6716 hsa-mir-6722 hsa-mir-6724-1 hsa-mir-6724-2 hsa-mir-6724-3 hsa-mir-6724-4 hsa-mir-6737 hsa-mir-6756 hsa-mir-6757 hsa-mir-6770-2 hsa-mir-6773 hsa-mir-6787 hsa-mir-6788
hsa-mir-6795 hsa-mir-6796 hsa-mir-6798 hsa-mir-6799 hsa-mir-6813 hsa-mir-6823 hsa-mir-6829 hsa-mir-6833 hsa-mir-6838 hsa-mir-6842 hsa-mir-6859-2 hsa-mir-6861 hsa-mir-6863 hsa-mir-6870 hsa-mir-6880 hsa-mir-6883 hsa-mir-6888 hsa-mir-7-2 hsa-mir-7-3 hsa-mir-7112 hsa-mir-718 hsa-mir-7845 hsa-mir-7846 hsa-mir-8057 hsa-mir-8064
hsa-mir-8076 hsa-mir-9-2 hsa-mir-938 hsa-mir-9851 hsa-mir-9898 hsa-mir-9903 hsa-mir-9986

Level 2: binding at a promoter supported by high-throughput data (730):
hsa-mir-33a hsa-mir-1285-1 hsa-mir-6779 hsa-mir-638 hsa-mir-600 hsa-mir-3609 hsa-mir-101-2 hsa-mir-6770-1 hsa-mir-18a hsa-mir-762 hsa-mir-941-1 hsa-mir-98 hsa-mir-4326 hsa-mir-548aq hsa-mir-4725 hsa-mir-6835 hsa-mir-3917 hsa-mir-181b-2 hsa-mir-1272 hsa-mir-3677 hsa-mir-6132 hsa-mir-4766 hsa-mir-4641 hsa-mir-146a hsa-mir-182
hsa-mir-28 hsa-mir-548e hsa-mir-4695 hsa-mir-7856 hsa-mir-6862-1 hsa-let-7a-1 hsa-mir-2116 hsa-mir-19a hsa-mir-652 hsa-mir-6717 hsa-mir-16-2 hsa-mir-4518 hsa-mir-6890 hsa-mir-3942 hsa-mir-6784 hsa-mir-2909 hsa-mir-4503 hsa-mir-499a hsa-mir-658 hsa-mir-4648 hsa-mir-4685 hsa-mir-558 hsa-let-7i hsa-mir-550a-3 hsa-mir-4700
hsa-mir-3619 hsa-mir-5582 hsa-mir-4633 hsa-mir-548a-3 hsa-mir-1273c hsa-mir-185 hsa-mir-7110 hsa-mir-6797 hsa-mir-1273f hsa-mir-6891 hsa-mir-612 hsa-mir-616 hsa-mir-1180 hsa-mir-4730 hsa-mir-4499 hsa-mir-6879 hsa-mir-5581 hsa-mir-615 hsa-mir-6506 hsa-mir-4741 hsa-mir-6858 hsa-mir-1292 hsa-mir-22 hsa-mir-6867 hsa-mir-425
hsa-mir-1262 hsa-let-7d hsa-mir-1289-1 hsa-mir-6511b-1 hsa-mir-1181 hsa-mir-6084 hsa-mir-103a-1 hsa-mir-1204 hsa-mir-4663 hsa-mir-637 hsa-mir-5047 hsa-mir-3652 hsa-mir-4720 hsa-mir-6729 hsa-mir-5585 hsa-mir-4672 hsa-mir-3613 hsa-mir-3202-1 hsa-mir-5001 hsa-mir-4315-2 hsa-mir-589 hsa-mir-1539 hsa-mir-1276 hsa-mir-3157 hsa-mir-6877
hsa-mir-3667 hsa-mir-4435-2 hsa-mir-940 hsa-mir-5194 hsa-mir-4747 hsa-mir-5096 hsa-mir-15a hsa-mir-4292 hsa-mir-191 hsa-mir-941-2 hsa-mir-4726 hsa-mir-1293 hsa-mir-4784 hsa-mir-4637 hsa-mir-19b-1 hsa-mir-548n hsa-mir-3692 hsa-mir-6776 hsa-mir-3916 hsa-mir-188 hsa-mir-6733 hsa-mir-578 hsa-mir-1914 hsa-mir-6732 hsa-mir-3909
hsa-mir-7705 hsa-mir-5690 hsa-mir-378j hsa-mir-101-1 hsa-mir-6079 hsa-mir-3662 hsa-mir-620 hsa-mir-664a hsa-mir-6778 hsa-mir-548aa-2 hsa-mir-6831 hsa-mir-6754 hsa-mir-6762 hsa-mir-345 hsa-mir-6847 hsa-mir-3611 hsa-mir-580 hsa-mir-643 hsa-mir-623 hsa-mir-4423 hsa-mir-548w hsa-mir-584 hsa-mir-4775 hsa-mir-556 hsa-mir-4635
hsa-mir-6845 hsa-mir-647 hsa-mir-6874 hsa-mir-4448 hsa-mir-1233-1 hsa-mir-1909 hsa-mir-1273g hsa-mir-6865 hsa-mir-340 hsa-mir-1290 hsa-mir-3610 hsa-mir-1254-1 hsa-mir-8055 hsa-mir-4651 hsa-mir-625 hsa-mir-15b hsa-mir-3654 hsa-mir-1277 hsa-mir-3658 hsa-mir-484 hsa-mir-103a-2 hsa-mir-6819 hsa-mir-761 hsa-mir-3064 hsa-mir-4748
hsa-mir-6818 hsa-mir-130a hsa-mir-4709 hsa-mir-3139 hsa-mir-6885 hsa-mir-1226 hsa-mir-548j hsa-mir-4676 hsa-mir-6738 hsa-mir-7109 hsa-mir-1287 hsa-mir-3155a hsa-mir-198 hsa-mir-3183 hsa-mir-6745 hsa-mir-4667 hsa-mir-1305 hsa-mir-6889 hsa-mir-4749 hsa-mir-1825 hsa-mir-17 hsa-mir-4511 hsa-mir-4285 hsa-mir-4728 hsa-mir-6742
hsa-mir-4782 hsa-mir-4786 hsa-mir-6830 hsa-mir-3173 hsa-mir-26a-2 hsa-mir-644a hsa-mir-588 hsa-mir-4317 hsa-mir-6766 hsa-mir-6859-1 hsa-mir-4534 hsa-mir-1302-4 hsa-mir-548ar hsa-mir-3133 hsa-mir-941-3 hsa-mir-1268b hsa-mir-4680 hsa-mir-4459 hsa-mir-548l hsa-mir-4485 hsa-mir-29b-2 hsa-mir-4489 hsa-mir-6850 hsa-mir-8086 hsa-mir-5090
hsa-mir-93 hsa-mir-214 hsa-mir-5583-2 hsa-mir-6826 hsa-mir-1322 hsa-mir-876 hsa-mir-664b hsa-mir-4666a hsa-mir-4315-1 hsa-mir-1237 hsa-mir-6791 hsa-mir-6501 hsa-mir-6515 hsa-mir-6855 hsa-mir-3680-2 hsa-mir-571 hsa-mir-8072 hsa-mir-6814 hsa-mir-4470 hsa-mir-30e hsa-mir-4762 hsa-mir-1255b-2 hsa-mir-3177 hsa-mir-3198-2 hsa-mir-7113
hsa-mir-6511a-1 hsa-mir-6836 hsa-mir-6822 hsa-mir-5587 hsa-mir-6769a hsa-mir-6789 hsa-mir-4506 hsa-mir-324 hsa-mir-4449 hsa-mir-3941 hsa-mir-3163 hsa-mir-548o-2 hsa-mir-6734 hsa-mir-106b hsa-mir-6868 hsa-mir-6741 hsa-mir-6783 hsa-mir-6726 hsa-mir-562 hsa-mir-619 hsa-mir-3691 hsa-mir-32 hsa-mir-3651 hsa-mir-6852 hsa-mir-3150a
hsa-mir-6782 hsa-mir-873 hsa-mir-6892 hsa-mir-3137 hsa-mir-365b hsa-mir-4515 hsa-mir-1244-1 hsa-mir-6735 hsa-mir-769 hsa-mir-1291 hsa-mir-4733 hsa-mir-941-5 hsa-mir-1306 hsa-mir-591 hsa-mir-4504 hsa-mir-6800 hsa-mir-4480 hsa-mir-34c hsa-mir-3174 hsa-mir-378d-2 hsa-mir-7111 hsa-mir-6864 hsa-mir-3160-1 hsa-mir-5187 hsa-mir-6882
hsa-mir-7851 hsa-mir-4774 hsa-mir-4779 hsa-mir-632 hsa-mir-4646 hsa-mir-4654 hsa-mir-6846 hsa-mir-6727 hsa-mir-4724 hsa-mir-6794 hsa-mir-3192 hsa-mir-4714 hsa-mir-6736 hsa-mir-593 hsa-mir-6768 hsa-mir-7854 hsa-let-7a-3 hsa-mir-597 hsa-mir-6758 hsa-mir-4642 hsa-mir-1229 hsa-mir-5089 hsa-mir-6505 hsa-mir-5010 hsa-mir-548t
hsa-mir-6805 hsa-mir-1307 hsa-mir-548at hsa-mir-4701 hsa-mir-148a hsa-mir-581 hsa-mir-6785 hsa-mir-550a-2 hsa-mir-621 hsa-mir-5088 hsa-mir-301b hsa-mir-6840 hsa-mir-548au hsa-mir-640 hsa-mir-6825 hsa-mir-924 hsa-mir-574 hsa-mir-4793 hsa-mir-3657 hsa-mir-3978 hsa-mir-1273d hsa-mir-181a-2 hsa-mir-887 hsa-mir-1248 hsa-mir-5000
hsa-mir-6750 hsa-mir-548s hsa-mir-1271 hsa-mir-3912 hsa-mir-6516 hsa-mir-3200 hsa-mir-4295 hsa-mir-609 hsa-mir-3193 hsa-mir-1302-11 hsa-mir-8085 hsa-mir-450b hsa-mir-1183 hsa-mir-1233-2 hsa-mir-6775 hsa-mir-939 hsa-mir-7157 hsa-mir-6511b-2 hsa-mir-4657 hsa-mir-3936 hsa-mir-532 hsa-mir-6721 hsa-mir-2278 hsa-mir-3136 hsa-mir-3614
hsa-mir-151a hsa-mir-3944 hsa-mir-4727 hsa-mir-3926-1 hsa-mir-659 hsa-mir-4799 hsa-mir-3140 hsa-mir-3134 hsa-mir-6749 hsa-mir-765 hsa-mir-3666 hsa-mir-1343 hsa-mir-6764 hsa-mir-6781 hsa-mir-125a hsa-mir-3655 hsa-mir-27b hsa-mir-378a hsa-mir-500a hsa-mir-3671 hsa-mir-424 hsa-mir-4659a hsa-mir-3960 hsa-mir-6812 hsa-mir-4263
hsa-mir-130b hsa-mir-4803 hsa-mir-6777 hsa-mir-5006 hsa-mir-4755 hsa-mir-4744 hsa-mir-25 hsa-mir-6837 hsa-mir-4795 hsa-mir-2110 hsa-mir-502 hsa-mir-1908 hsa-mir-6761 hsa-mir-342 hsa-mir-4644 hsa-mir-4688 hsa-mir-505 hsa-mir-4422 hsa-mir-26b hsa-mir-301a hsa-mir-6894 hsa-mir-5094 hsa-mir-10a hsa-mir-320b-2 hsa-mir-603
hsa-mir-7108 hsa-mir-4457 hsa-mir-4761 hsa-mir-16-1 hsa-mir-3184 hsa-mir-6070 hsa-mir-542 hsa-mir-6780a hsa-mir-3135a hsa-mir-362 hsa-mir-7847 hsa-mir-6871 hsa-mir-128-1 hsa-mir-6730 hsa-mir-6895 hsa-mir-4707 hsa-mir-2277 hsa-mir-7114 hsa-mir-6739 hsa-mir-141 hsa-mir-583 hsa-mir-500b hsa-mir-3142 hsa-mir-3121 hsa-mir-3116-1
hsa-mir-6821 hsa-mir-4781 hsa-mir-1236 hsa-mir-1243 hsa-mir-766 hsa-mir-4458 hsa-mir-671 hsa-mir-548d-1 hsa-mir-4519 hsa-mir-30c-1 hsa-mir-6747 hsa-mir-6767 hsa-mir-21 hsa-mir-4467 hsa-mir-760 hsa-mir-6743 hsa-mir-3656 hsa-mir-6866 hsa-let-7f-1 hsa-mir-5095 hsa-mir-3176 hsa-mir-6780b hsa-mir-5687 hsa-mir-6849 hsa-mir-3115
hsa-mir-6844 hsa-mir-3158-1 hsa-mir-6884 hsa-mir-6081 hsa-mir-6856 hsa-mir-548k hsa-mir-648 hsa-mir-1228 hsa-mir-590 hsa-mir-5192 hsa-mir-641 hsa-mir-4424 hsa-mir-6075 hsa-mir-6820 hsa-mir-33b hsa-mir-598 hsa-mir-5588 hsa-mir-6508 hsa-mir-3127 hsa-mir-6832 hsa-mir-4706 hsa-mir-548aw hsa-mir-3122 hsa-mir-3198-1 hsa-mir-7706
hsa-mir-4296 hsa-mir-1281 hsa-mir-199a-2 hsa-mir-5091 hsa-mir-1182 hsa-mir-6810 hsa-mir-922 hsa-mir-4735 hsa-mir-3164 hsa-mir-3688-2 hsa-mir-942 hsa-mir-3181 hsa-mir-4658 hsa-mir-4434 hsa-mir-6504 hsa-mir-636 hsa-mir-550a-1 hsa-mir-1256 hsa-mir-6808 hsa-mir-4647 hsa-mir-7106 hsa-mir-6746 hsa-mir-4482 hsa-mir-548u hsa-mir-4498
hsa-mir-8063 hsa-mir-326 hsa-mir-6876 hsa-mir-1253 hsa-mir-4765 hsa-mir-6752 hsa-mir-4738 hsa-mir-7107 hsa-mir-7976 hsa-mir-3130-2 hsa-mir-99b hsa-mir-6827 hsa-mir-553 hsa-mir-501 hsa-mir-4438 hsa-mir-4690 hsa-mir-200c hsa-mir-96 hsa-mir-6731 hsa-mir-7974 hsa-mir-6772 hsa-mir-4444-1 hsa-mir-503 hsa-mir-3128 hsa-mir-586
hsa-mir-6801 hsa-mir-1200 hsa-mir-5695 hsa-mir-1304 hsa-mir-4479 hsa-mir-3607 hsa-mir-4664 hsa-mir-4681 hsa-mir-3125 hsa-mir-3620 hsa-mir-1238 hsa-mir-3680-1 hsa-mir-1178 hsa-mir-6509 hsa-mir-933 hsa-mir-339 hsa-let-7g hsa-mir-3153 hsa-mir-6893 hsa-mir-4512 hsa-let-7f-2 hsa-mir-5003 hsa-mir-3684 hsa-mir-6807 hsa-mir-6759
hsa-mir-8073 hsa-mir-8066 hsa-mir-29c hsa-mir-634 hsa-mir-877 hsa-mir-6751 hsa-mir-6513 hsa-mir-626 hsa-mir-548c hsa-mir-4523 hsa-mir-579 hsa-mir-5706 hsa-mir-1284 hsa-mir-6869 hsa-mir-548al hsa-mir-6886 hsa-mir-4517 hsa-mir-5697 hsa-mir-6839 hsa-mir-1252 hsa-mir-4742 hsa-mir-548am hsa-mir-3138 hsa-mir-6771 hsa-mir-6862-2
hsa-mir-6770-3 hsa-mir-6728 hsa-mir-8082 hsa-mir-3618 hsa-mir-361 hsa-mir-6755 hsa-mir-4639 hsa-mir-943 hsa-mir-140 hsa-mir-2276 hsa-mir-7-1 hsa-mir-611 hsa-mir-24-1 hsa-mir-3146 hsa-mir-3940 hsa-mir-6804 hsa-mir-3175 hsa-mir-1301 hsa-mir-4722 hsa-mir-5009 hsa-mir-6133 hsa-mir-3910-2 hsa-mir-450a-2 hsa-mir-4999 hsa-mir-30d
hsa-mir-1255a hsa-mir-548b hsa-mir-23b hsa-mir-6740 hsa-mir-4698 hsa-mir-6854 hsa-mir-607 hsa-mir-6875 hsa-mir-6793 hsa-mir-6843 hsa-mir-555 hsa-mir-4684 hsa-mir-627 hsa-mir-4751 hsa-mir-2861 hsa-mir-544b hsa-mir-6790 hsa-mir-4634 hsa-mir-6816 hsa-mir-6802 hsa-mir-4306 hsa-mir-561 hsa-mir-4687 hsa-mir-30b hsa-mir-4753
hsa-mir-4522 hsa-let-7e hsa-mir-3939 hsa-mir-6878 hsa-mir-6748 hsa-mir-4745 hsa-mir-4469 hsa-mir-148b hsa-mir-4257 hsa-mir-6848 hsa-mir-4797 hsa-mir-744 hsa-mir-6512 hsa-mir-138-1 hsa-mir-4668 hsa-mir-6806 hsa-mir-6859-3 hsa-mir-624 hsa-mir-3162 hsa-mir-628 hsa-mir-576 hsa-mir-6817 hsa-mir-6803 hsa-mir-4655 hsa-mir-6125
hsa-mir-1227 hsa-mir-6719 hsa-mir-4763 hsa-mir-4769 hsa-mir-6514 hsa-mir-1294 hsa-mir-1296 hsa-mir-6853 hsa-mir-454 hsa-mir-4721 hsa-mir-3199-2 hsa-mir-1267 hsa-mir-7161 hsa-mir-4691 hsa-mir-4653 hsa-mir-6786 hsa-mir-10b hsa-mir-92b hsa-mir-941-4 hsa-mir-34b hsa-mir-937 hsa-mir-3605 hsa-mir-4771-2 hsa-mir-1278 hsa-mir-186
hsa-mir-3197 hsa-mir-8075 hsa-mir-193a hsa-mir-450a-1 hsa-mir-6857 hsa-mir-4461 hsa-mir-183 hsa-mir-3973 hsa-mir-5699 hsa-mir-4258 hsa-mir-4453 hsa-mir-4804 hsa-mir-4435-1 hsa-mir-7150 hsa-mir-8077 hsa-mir-423 hsa-mir-3653 hsa-mir-20a hsa-mir-660 hsa-mir-3165 hsa-mir-92a-1 hsa-mir-601 hsa-mir-548ac hsa-mir-4723 hsa-let-7b
hsa-mir-107 hsa-mir-491 hsa-mir-320a hsa-mir-1303 hsa-mir-630
